Organism: Homo sapiens
Source: Enrichr library DisGeNET
Set type: genes associated with a disease
Resource: https://www.disgenet.org

Genes (45):
F8, POLH, TALDO1, HFE, DDB2, GDF2, SOX18, XPA, XPC, PTEN, PORCN, IGF1, GSTA1, RNF213, CCM2, UVSSA, POLD1, SMAD4, FOXC2, MRE11, CRB1, SS18L1, IGFBP3, ERCC6, TNF,
STING1, SLPI, ACVRL1, NDP, XRCC3, ACTA2, DPM1, XRCC1, TREX1, TPM1, ATM, BMPR2, ENG, RECQL4, CMC1, TP53, TGFBR1, ATR, ERCC2, RASA1

Set: Telangiectasis
